Organism: Homo sapiens
Source: ChEA3 tissue library, adipose
Content: genes co-expressed with the factor in samples of this tissue

Co-expressed genes (300):
ZNF264, ZNF347, NRDE2, TCEANC2, ZNF621, SPEF2, ZSCAN30, TUT4, MDM4, AGO3, ALG11, MPV17L, ABI2, VPS13B, GOLGB1, PEAK1, RBM28, ZNF431, ZNF814, CFLAR, EFHC1, BDP1, USF3, GABPB2, ASH1L,
ZNF667, TYW5, CCDC30, KMT2A, ZNF470, GIGYF2, TCAF2, ODF2L, UBN2, ZNF585B, SLFN12L, QTRT2, CYB5R5, ZNF708, PCM1, SYNRG, ZNF292, DENND2C, ZNF670-ZNF695, ANKRD36B, TPR, AKR1B15, SFT2D2, XRN1, MTRFR,
FBXL20, MYLK3, TRMT10B, ZNF471, POTEC, GOLGA8R, PHF3, EP400P1, SHPRH, NF1, SCAI, BTBD7, RP11-274B21.1, PLEKHA5, BOD1L1, CLASP1, ABCC9, ZNF486, ZNF493, SLC60A2, GALR1, INTU, ZNF549, ALPK1, ALMS1,
FBXW12, GLB1L3, HELZ, KAT6B, SMAD2, REL, UTRN, MBD5, KMT2C, BRWD3, AC008072.1, PLEKHM3, MCM9, CYB5R4, SPDYE16, PHC3, ZNF660, ELK4, CAPS2, EP300, NHSL2, NOPCHAP1, ZNF555, DDHD1, NPIPB4,
ATF7IP, XRCC2, LRIG2, PDE6A, GADL1, ZSCAN25, ZNF623, ZNF737, SMG1, C4BPB, ZNF714, ARHGEF9, PPIP5K2, CNOT4, CCDC122, ERC1, NBPF9, CFAP69, EYS, FBXL2, ACSM2A, CPLANE1, CDC42BPA, CHD6, ZNF519,
HECTD4, CLASP2, ZNF440, BAZ2B, CCDC125, ERVW-1, B4GALNT2, ZNF141, QSER1, NSD3, TTC34, PCDHB13, GOSR1, UNC80, NFX1, ZNF429, ZNF7, ACSM2B, ICE1, TEX9, RP11-124L9.2, ZNF611, UGT1A1, ZNF587B, TSEN2,
CFAP251, RPAP2, ZNF562, EPPIN, AKAP11, TAF8, RBSN, SSBP2, RSF1, SLC30A4, MAML2, KANSL1, FAM106A, BLTP1, ZNF665, AVL9, KMT2E, KIAA2012, ZNF674, WDPCP, YLPM1, MLH3, SPINK9, ZNF713, AAK1,
GMEB1, CTD-2245F17.3, FAM227A, LPP, BPTF, PEX26, DPY19L2P2, NPAT, BRD10, PRDM7, ZNF280D, TNFRSF9, RP11-386I23.1, ZNF675, HELB, PRDM2, ZNF236, KDM5A, RDH16, THAP6, CDK12, ATP10B, CHD9, FMO5, CHP2,
ZKSCAN3, LRRC57, POTEI, ZNF780B, CTCFL, TPH2, NIPBL, BRAF, AKAP9, ZNF791, CCDC149, CSPG4P12, NR2C2, RP11-188C12.2, CBX5, SPEN, HYKK, KYNU, FGF13, MYCBP2, WDFY2, INO80C, LINC02898, PHACTR4, NCBP3,
TBC1D32, ZNF439, WNK1, KCNV1, OLA1P3, GAB1, AL023806.1, DICER1, CBFA2T2, PRDM5, FUT2, ZFP14, HTRA4, ZFYVE26, RP11-455G16.1, DGKH, KLRD1, ADGRD2, SCAND2P, MED13L, FBXO15, CH17-472G23.4, SEC24B, MAPKAPK5, SP1,
ADGRF1, LYST, LATS1, STK3, RP11-484L7.2, SETX, HYPK, GJC1, CCDC144A, KANSL1L, ZBTB37, ANKRD36BP2, NPAP1, PATE4, PGM5P2, ARHGAP26, TJP1, BCAS4, MYORG, FRK, RABGAP1L, PCBD2, AFF1, C2CD3, WHAMMP3,
PRDM15, SERPINA10, FAM228B, SRD5A1, DNAJC10, PUS7L, PRR3, SPG11, MAK, HTN1, SEC14L6, TOGARAM1, OPRM1, ASB3, RP11-536C10.3, GPATCH8, CCL28, NEDD4, ZNF773, CCDC171, NFAT5, ZNF8, ZC3H14, TFPI, MLLT10

Transcription factor: ZNF587 (zinc finger protein 587)
